Organism: Homo sapiens
Source: ChEA3 tissue library, endocrine glands
Content: genes co-expressed with the factor in samples of this tissue

Co-expressed genes (300):
UQCRHL, HSPD1P6, ACTG1P17, HSD17B2, MYB, ZNF829, ELOCP33, CCDC157, GPALPP1, RP11-804M7.1, TMEM156, RP11-124D2.7, ANKUB1, CTD-2545G14.7, DAMA-236L13.20, TRPM8, DADB-127H9.10, LYRM7, TBC1D27P, ZNF492, CSNK2B, TMEM67, ZNF493, SPRYD7, AC073065.3,
RPSAP15, MYT1L, SCHIP1, CHEK2, FXN, BEND2, MSANTD1, GFRAL, GMEB1, ENTREP3, IDO2, NUBPL, PLXDC1, RNF125, MTCO1P14, CTD-3035D6.1, RP11-280O24.3, CTD-2026D20.3, AC006386.1, AC012005.1, RP11-209A2.1, GPR12, TBCCD1, ZNF584, RP11-24B13.2,
TNFRSF17, B3GNT4, MTCO2P12, MLANA, CACNA1F, RPS6KA5, MICOS13, CTD-2301A4.1, RP11-560G2.2, OR1AB1P, CYP4F22, ADGRG4, DCC, KCNC2, TACR2, UTS2B, ZNF713, CHRM2, RP11-69M1.3, HNRNPA1P40, TBPL2, DECR2, CA5A, CACNA1G, EXTL3,
RASL10B, CFAP97D1, SLC4A8, CA14, RP11-522B15.6, RP11-745A24.2, MTRNR2L7, GGTA1P, RP11-628J14.1, NUCLEOLINP1, VMAC, RP11-606M12.1, SLC38A9, HMGB1P39, STMND1, WDR12, RP11-254B13.4, CRYBB2P1, C4BPB, C4BPA, RP11-382D8.5, KLRG1, GOLGA6L22, GNG5, CTSW,
ZNF321P, CD180, CTC-512J14.7, B9D1, SEC14L3, DHRS7B, ANKRD62, GCC1, CXorf38, MTX1, ZSCAN12, TMEM154, ZDHHC12, ASB18, DUXAP7, LYSET, ALDH8A1, SLC13A5, FDPSP8, A1BG, MIX23, TNIP3, RP11-352E6.2, RP11-465B22.3, MMACHC,
GABRA3, RPLP0P2, GADD45G, SCAND2P, FAM174C, PIGW, CTD-2184D3.1, NAALADL2, ZNF396, BCL2L15, POLN, RP11-475C16.1, GRIA3, RPL13P2, CHL1, SH2D3A, PPP1R14A, RP11-404O13.4, PDP2, ARMC10, FAM221A, ZDHHC24, HINFP, MTCO3P12, FAM161A,
CMC2, TLR6, TFIP11, SCIN, GABRA2, RP11-484L7.1, RP11-15G8.1, RP5-928E24.4, STAC2, MTO1, DISP2, FTLP3, PHF20, C3orf62, SYT17, POU5F1, ZNF90P1, DNASE1L3, ZNF551, TEDDM1, RPL29P19, WDR62, RNASEH2C, SRRD, SCML4,
IGHVII-20-3, NR5A2, NLRC3, BUB3, CDKL1, ARMH4, TMEM68, ZNF425, RP5-994D16.11, ZNF18, NDUFA8, SYT9, NKIRAS2, OPA3, ZNF90, KMT5C, MYOZ3, ZNF333, CFAP74, ZNF215, ZNF774, PHKG2, TUBBP1, CD2BP2, SEPTIN7P2,
UQCRH, ATP1B4, AFMID, SYT15, RP1-283E3.4, RIMKLA, MAST3, OSBPL6, MRPS9, RP11-503N18.5, RP11-486A14.1, OR4C2P, TMIGD2, AC110754.3, TMEM17, DAAM1, SNRPA1, MTND6P17, KRT18P59, OR4C48P, RP11-493E3.2, RP4-639J15.2, IGLVIV-66-1, RP4-800O15.3, MTND1P33,
RP11-113D6.9, OR5M9, DPF2, RP11-353H3.1, MRPS16P1, RP11-569H17.1, OR6C71P, MTND1P30, PRXL2C, RP11-419N10.6, ABC9-43961700F1.1, CTB-147N14.7, FXYD6P3, OPN1MW2, OR6C64P, RP11-143E21.1, RP11-432M8.15, RP11-646E18.3, TPRX1P1, OR5L2, OR4D2, RP3-450M14.1, RP3-393B19.1, FAM197Y1P, LRRC69,
ARL2BPP6, RP11-180I4.1, AC114814.2, CNN2P11, HAUS8P1, OR7G15P, OR8K4P, RP11-1360M22.10, RP11-162D9.1, RP11-515C16.7, RP11-593F5.1, SRD5A1P1, SSX19P, RP11-45J1.1, MTND1P31, RP11-315O8.1, RP11-12D5.6, OR51A6P, RP11-274E7.1, PPP1R1AP2, AK6P1, OR10AK1P, RP11-101E19.7, IGLVIV-53, OR51F1,
IQCF6, MTCO1P49, ABHD17AP8, RP11-227H4.1, H2BW1, TAAR5, SIGLEC21P, OR6U2P, DUTP5, AC007064.29, RP11-304C16.2, WASH2P, RP11-1217F2.18, RP11-10F11.3, ELOCP30, FAM166AP9, RP11-386I23.1, RP11-468N14.10, RP11-535I24.2, OR4A3P, VN1R68P, KRT16P5, NF1P3, MOB1AP2, OR5AP1P

Transcription factor: ZNF169 (zinc finger protein 169)
